Phenotype: abolished protein localization to Mei2 nuclear dot
Species: Schizosaccharomyces pombe
Database: PomBase single-locus phenotype annotations
Description: A cell phenotype in which the localization of a protein to the Mei2 nuclear dot is abolished.
Identifier: FYPO:0002962
Synonyms: protein localisation to Mei2 nuclear dot abolished; protein localization to Mei2 nuclear dot abolished
Parent terms: is a abnormal protein localization to Mei2 nuclear dot

Genes whose perturbation gives this phenotype (2):
- sme2 (ncRNA): sme2-5' (partial_nucleotide_deletion, Not assayed or wild type, microscopy) PMID:24920274; sme2-3' (partial_nucleotide_deletion, Not assayed or wild type, microscopy) PMID:24920274; sme2-DSRless (nucleotide_mutation, Not assayed or wild type, microscopy) PMID:24920274; 1 more
- mei2 (RNA-binding protein Mei2): mei2delta (deletion, microscopy) PMID:16823445
